Eryx miliaris nogaiorum: curated Gene Ontology annotations
Source: UniProt-GOA
Evidence codes: ISS sequence or structural similarity

mitochondrial inner membrane (cellular component, GO:0005743)
- MT-CYB (Cytochrome b): located in, ISS
